# ERP3

Organism: Saccharomyces cerevisiae
Source: YeastEnrichr library PPI Hubs BioGRID 2018
Set type: interaction partners of the named gene

Genes (61):
AUS1, BFR1, BUD27, CCR4, CDC19, CEP3, CHA4, CHM7, CNM67, COG2, COG7, CTF19, DAD2, DHH1, DYN1, EBP2, EMP24, END3, ERP1, ERP2, ERP3, ERP4, ERP5, ERP6, ERV25,
FMP27, FMP32, FRT1, FRT2, GIM4, GTA1, GTB1, HDA2, HOB2, HSK3, ISW1, IVY1, KEL1, KEL2, KIP1, LNP1, MDM1, MMR1, MPS3, NAB2, NCA2, NIC96, NKP2, NUP82, OKP1,
PGD1, PSK1, PUF3, REC107, RPL4A, RRT6, SED5, SSA1, SSQ1, TUP1, VPS64
